protein localization to nucleus
Canis lupus familiaris, Gene Ontology annotations

A process in which a protein transports or maintains the localization of another protein to the nucleus.

Identifier: GO:0034504
Synonyms: protein localisation to nucleus; protein localization in cell nucleus; protein localization in nucleus
Parent terms: is a protein localization to organelle
Child terms with annotated genes: protein import into nucleus (74); maintenance of protein location in nucleus (12); protein localization to nuclear envelope (6); protein localization to nucleolus (6); protein localization to nucleoplasm (3)
Aspect: biological process
Evidence codes: IBA biological aspect of ancestor; IEA electronic annotation

Genes annotated directly (3):
- TOR1A (torsin family 1 member A): involved in, IBA; IEA
- GCKR (glucokinase regulator): involved in, IBA
- TOR1B (torsin family 1 member B): involved in, IBA; IEA

Genes annotated directly: involved in, IEA (20):
BANP CALR CNEP1R1 COL1A1 CTDNEP1 DVL1 HHEX IPO4 LMNA MSX1 NUAK2 PAF1 PIKFYVE PML SIX4 TOPORS TRAF3IP2 XPA ZBTB7A ZNF200

Further genes annotated to more specific terms (95):
- A0A8I3MM34
- A0A8I3MZE1
- A0A8I3N044
- A0A8I3N3J2
- A0A8I3N554
- A0A8I3NXY6
- A0A8I3PQB1
- A0A8I3S7W7
- AKIRIN2 (akirin 2)
- APPL1 (adaptor protein, phosphotyrosine interacting with PH domain and leucine zipper 1)
- APPL2 (adaptor protein, phosphotyrosine interacting with PH domain and leucine zipper 2)
- ARL2BP (ADP ribosylation factor like GTPase 2 binding protein)
- ATF2 (activating transcription factor 2)
- BCL3 (BCL3 transcription coactivator)
- CSE1L (chromosome segregation 1 like)
- E2F3 (E2F transcription factor 3)
- EIF4ENIF1 (eukaryotic translation initiation factor 4E nuclear import factor 1)
- FAM53A (family with sequence similarity 53 member A)
- FAM53B (family with sequence similarity 53 member B)
- FAM53C (family with sequence similarity 53 member C)
- FYRD1 (FYRN and FYRC domains INO80 complex interactor 1)
- GPN3 (GPN-loop GTPase 3)
- HEATR1 (HEAT repeat containing 1)
- HEATR3 (HEAT repeat containing 3)
- HIKESHI (heat shock protein nuclear import factor hikeshi)
- IPO11 (importin 11)
- IPO13 (importin 13)
- IPO5 (importin 5)
- IPO7 (importin 7)
- IPO8 (importin 8)
- IPO9 (importin 9)
- KPNA1 (karyopherin subunit alpha 1)
- KPNA3 (karyopherin subunit alpha 3)
- KPNA4 (karyopherin subunit alpha 4)
- KPNA5 (karyopherin subunit alpha 5)
- KPNA6 (karyopherin subunit alpha 6)
- KPNA7 (karyopherin subunit alpha 7)
- KPNB1 (karyopherin subunit beta 1)
- LMNB1 (lamin B1)
- LMNB2 (lamin B2)
- LOC119866208 (importin subunit alpha-1-like)
- LOC119867725 (GTP-binding nuclear protein Ran-like)
- LOC609753 (nuclear transport factor 2-like)
- NOC4L (nucleolar complex associated 4 homolog)
- NOL8 (nucleolar protein 8)
- NOP53 (NOP53 ribosome biogenesis factor)
- NOTCH1 (notch receptor 1)
- NUP107 (nucleoporin 107)
- NUP133 (nucleoporin 133)
- NUP153 (nucleoporin 153)
- NUP155 (nucleoporin 155)
- NUP160 (nucleoporin 160)
- NUP188 (nucleoporin 188)
- NUP214 (nucleoporin 214)
- NUP35 (nucleoporin 35)
- NUP50 (nucleoporin 50)
- NUP54 (nucleoporin 54)
- NUP62 (nucleoporin 62)
- NUP62CL (nucleoporin 62 C-terminal like)
- NUP85 (nucleoporin 85)
- NUP88 (nucleoporin 88)
- NUP93 (nucleoporin 93)
- NUP98 (nucleoporin 98 and 96 precursor)
- NUTF2 (nuclear transport factor 2)
- POM121C (POM121 transmembrane nucleoporin C)
- PRICKLE1 (prickle planar cell polarity protein 1)
- PTTG1IP (PTTG1 interacting protein)
- RAN (RAN, member RAS oncogene family)
- RANBP2 (RAN binding protein 2)
- RANGRF (RAN guanine nucleotide release factor)
- RPAIN (RPA interacting protein)
- RPF2 (ribosome production factor 2 homolog)
- RRS1 (ribosome biogenesis regulator 1 homolog)
- SEC13 (SEC13 homolog, nuclear pore and COPII coat complex component)
- SIRT6 (sirtuin 6)
- SKP1 (S-phase kinase associated protein 1)
- SNUPN (snurportin 1)
- SP100 (SP100 nuclear antigen)
- SPRN (shadow of prion protein)
- STAT3 (signal transducer and activator of transcription 3)
- STK3 (serine/threonine kinase 3)
- SUN1 (Sad1 and UNC84 domain containing 1)
- SUN2 (Sad1 and UNC84 domain containing 2)
- SUPT7L (SPT7 like, STAGA complex subunit gamma)
- SYNE1 (spectrin repeat containing nuclear envelope protein 1)
- TAF3 (TATA-box binding protein associated factor 3)
- TAF8 (TATA-box binding protein associated factor 8)
- TERT (telomerase reverse transcriptase)
- TMEM147 (transmembrane protein 147)
- TNPO1 (transportin 1)
- TNPO2 (transportin 2)
- TNPO3 (transportin 3)
- TPR (translocated promoter region, nuclear basket protein)
- UTP25 (UTP25 small subunit processome component)
- WRAP53 (WD repeat containing antisense to TP53)
